# larval fat cell of larval fat body

Organism: Drosophila melanogaster
Source: FlyBase phenotype annotations (phenotypic class, or the anatomical structure affected)

Fat cell of the late embryo, larva or early pupa that is part of the mature larval fat body. These cells are flat, polygonal and tightly associated with one another in single-layer sheets (Nelliot et al., 2006). They accumulate nutrient reserves to act as a reservoir to support the animal through the non-feeding period of development (Aguila et al., 2007). There are approximately 2200 of these cells (Butterworth et al., 1988).

Genes whose perturbation gives this phenotype (6):
- Atg14 (Autophagy-related 14): Atg14<d13> (cell autonomous, somatic clone, third instar larval stage) PMID:32248620
- Ctns (Cystinosin): Ctns<KO> (cell autonomous, somatic clone, calorie restriction conditional) PMID:35175796
- for (foraging): for<0> PMID:33944658
- Rab3-GAP (Rab3 GTPase activating protein): Rab3-GAP<MI11001> (third instar larval stage) PMID:32248620
- Recs1 (Recs1): Recs1<MI08483> (calorie restriction conditional) PMID:34767445; Recs1<MI08483> PMID:34767445
- scny (scrawny): scny<C181S-1> (somatic clone) PMID:40646716; scny<Δ43> (somatic clone) PMID:40646716

Identifier: FBbt:00049952
Synonyms: embryonic/larval fat cell of fat body; larval adipose cell of larval fat body
Parent terms: is a larval fat cell; part of embryonic/larval fat body
